Organism: Homo sapiens
Source: Enrichr library Rummagene transcription factors
Set type: gene sets mined from supplementary tables of open-access papers
Resource: https://rummagene.com/

Genes (393):
ABCD3, ACADSB, ACTR6, ADAMTS2, ADAR, ADGRB3, ADIPOR1, AFAP1L2, AKAP6, ALDH1A1, ALG10, ALG10B, ALKBH8, ALX1, ANGPTL1, ANK1, ANKRD29, ANO6, AP4S1, APPL1, ARB2A, ARID4A, ARID5B, ARL4A, ARPP21,
ASAH2, ATG2B, ATOH8, ATXN1, ATXN7L3B, AUTS2, AXDND1, B3GALT1, BBS10, BBS12, BCL11A, BCL11B, BCL6, BEGAIN, BEND6, BFSP1, BICC1, BMP5, BNIP2, BNIP3, BNIP3L, BTBD3, C1GALT1, CACNA2D1, CACUL1,
CACYBP, CAPS2, CBS, CCDC148, CCDC181, CCND2, CDC37L1, CDCA7, CDH12, CDH8, CDK18, CDK6, CEND1, CEP162, CEP95, CFAP54, CFAP69, CHAC2, CHD6, CHSY3, CNTNAP4, COBL, COCH, COL26A1, CPEB2,
CPSF2, CREG1, CRIM1, CRIP1, CRISPLD1, CRYZ, CTSO, CTTNBP2NL, CUBN, CXCR4, CYP26B1, DAP, DCN, DDIT3, DDIT4, DDX59, DESI2, DHFR, DHFR2, DHRS2, DICER1, DISP1, DIXDC1, DLX1, DLX2,
DNAH7, DNAI7, DNAJB4, DNAJC10, DNAJC6, DPH6, DPP4, DPYD, DSTN, DUSP22, DUSP5, DYNC1I1, DYNC2LI1, EEA1, EGR2, EIF2S1, ELOVL4, EMB, EML2, ENPP2, ERO1A, ERRFI1, ESYT1, ETFRF1, ETV1,
EXOSC6, FAM131C, FANCC, FAP, FAT4, FBXO33, FBXO48, FGFBP3, FIGN, FOXA1, FOXO1, GABPB2, GABRG1, GABRG3, GBE1, GBF1, GCA, GCG, GFPT2, GLRA3, GLS, GNB4, GPATCH2, GPCPD1, GPM6A,
GPR135, GPX8, GRIP1, GSE1, GTF2A1, HAPLN3, HBP1, HINT1, HIVEP2, HMGCLL1, HNRNPLL, HOOK1, HSD11B2, ICA1, IFIT1, IFIT1B, IL1R1, ING3, INSM2, INTS14, IRF1, IRF4, ISM2, ITGAV, ITGBL1,
JPH1, KANK4, KCNC2, KCNJ11, KCNJ12, KCNJ18, KCNMB4, KCNN2, KCNS3, KCTD18, KCTD3, KDM1B, KDM3A, KIAA0825, KIDINS220, KLF10, KLF12, KRIT1, KTN1, LCA5, LIN7C, LNPK, LOXL3, LPXN, LRFN5,
LRRIQ1, LRRIQ3, LSM11, LTBP1, MAFB, MANEA, MAP3K7, MATN2, MCF2L, MEIS2, MICU3, MKRN3, MNS1, MOK, MPP7, MSS51, MTMR2, MXI1, MYB, MYO15B, MYOF, NAA20, NAALADL2, NEMF, NFASC,
NFIB, NFIC, NID2, NIN, NKX2-8, NLGN1, NPAS3, NPEPL1, NR2F1, NR2F2, NT5E, NTN4, NTS, NXPH1, OCA2, ODF2L, OGA, OGFRL1, OLA1, OLFM3, OLFML2B, OPA1, OPRL1, OSBPL8, OTX1,
OVGP1, PAIP2B, PARD3B, PARD6B, PBLD, PBX1, PCDH15, PDK1, PDPR, PEG3, PELO, PEX1, PGF, PHACTR4, PIK3C2G, PLA2G4A, PLEKHM3, PMEPA1, PNPLA8, PPFIA4, PPM1J, PPP1R16B, PPP2R5C, PPP3CB, PREX1,
PRKACB, PRKD1, PRL, PRRG4, PSAP, PSD, PTBP2, PTGER2, PTGS2, PTPRO, PURG, PYGO1, RANBP3L, RAPGEF4, RARB, RASGEF1A, RASSF2, RASSF8, RERGL, RET, RGMA, RGS17, RGS5, RICTOR, RSU1,
RTN4R, SALL4, SAMD8, SCFD1, SCN3A, SCYL3, SEC23B, SEMA3D, SEMA3E, SEMA7A, SESN3, SGMS1, SH2B3, SIX6, SLC24A4, SLC30A1, SLC30A8, SLC35D3, SLC39A8, SLC4A3, SLC7A1, SLC7A11, SLC9A2, SLCO3A1, SLCO4A1,
SLITRK1, SLITRK5, SNRNP48, SP9, SPAG1, SPATA17, SPATA7, SPATS2L, SPECC1L, SPR, SRBD1, SRGAP1, SRP14, SSPN, SSR1, ST6GALNAC3, ST8SIA6, STARD4, STK3, SYBU, SYNE2, SYT16, TASP1, TBX5, TCF7L2,
TENT5B, TENT5C, TFPI2, THUMPD2, TLL2, TMEM121, TMEM33, TMEM64, TMEM74B, TOGARAM1, TPD52L1, TRMT11, TTC32, TTC6, TTC8, TTI2, TXNRD1, UFL1, UNC5B, UNC93B1, USP40, VIT, VPS50, VSTM4, WASHC4,
WASL, WDPCP, WDR20, WDR25, XPR1, ZBTB18, ZBTB20, ZC3H15, ZCCHC14, ZDHHC11, ZDHHC11B, ZDHHC13, ZDHHC23, ZHX3, ZMIZ1, ZNF25, ZNF32, ZSWIM2

Gene set: PMC8197658-NIHMS1703954-supplement-Table S4.xls-Sheet1-Table S4 List Of Differentially Expressed Genes Near Which SALL4 CUT RUN Peaks Were Annotated Related To Figure 3 SALL4
Study: PMC8197658
